Organism: Homo sapiens
Source: Probes & Drugs

Targets (5):
- GRIN1 (glutamate ionotropic receptor NMDA type subunit 1): cellular pActivity 4.34
- GRIN2A (glutamate ionotropic receptor NMDA type subunit 2A): cellular pActivity 4.34
- GRIN2B (glutamate ionotropic receptor NMDA type subunit 2B): cellular pActivity 5.46
- GRIN2C (glutamate ionotropic receptor NMDA type subunit 2C): cellular pActivity 4.44
- SIGMAR1 (sigma receptor chaperone 1): biochemical pActivity 8.59

Compound: Phenethyl-(4-phenyl-butyl)-amine
